microRNA set: extracellularly glutamate-gated ion channel activity (GO:0005234)
Species: Rattus norvegicus
Database: miEAA, GO Annotations indirect mature

microRNAs (3):
rno-miR-132-3p rno-miR-139-5p rno-miR-181a-5p
